# NADP+ nucleosidase activity

Organism: Pseudomonas aeruginosa PAO1
Source: Gene Ontology annotations
Aspect: molecular function
Evidence codes: IDA direct assay

Catalysis of the reaction: NADP+ + H2O = ADP-D-ribose 2'-phosphate + nicotinamide + H+.

Genes annotated directly (1):
- PA0093 (hypothetical protein): enables, IDA PMID:26456113

Identifier: GO:0050135
Synonyms: NADP nucleosidase activity; NADP(+) nucleosidase activity
Parent terms: is a hydrolase activity, hydrolyzing N-glycosyl compounds
